Gene set: SOAT1
Species: Homo sapiens
Database: Enrichr library BioPlex 2017
Set type: proteins that physically interact with the named protein or belong to its complex
Resource: http://bioplex.hms.harvard.edu/

Genes (19):
- ADAM33 (ADAM metallopeptidase domain 33)
- ADGRG5 (adhesion G protein-coupled receptor G5)
- ASGR2 (asialoglycoprotein receptor 2)
- CARNMT1 (carnosine N-methyltransferase 1)
- ENTREP1 (endosomal transmembrane epsin interactor 1)
- FAM187B (family with sequence similarity 187 member B)
- LYPD6 (LY6/PLAUR domain containing 6)
- PEX19 (peroxisomal biogenesis factor 19)
- PTH1R (parathyroid hormone 1 receptor)
- RNF11 (ring finger protein 11)
- RTN4R (reticulon 4 receptor)
- SEMA7A (semaphorin 7A (JohnMiltonHagen blood group))
- SMPD3 (sphingomyelin phosphodiesterase 3)
- TMEM128 (transmembrane protein 128)
- TMPRSS12 (transmembrane serine protease 12)
- TSPAN5 (tetraspanin 5)
- UPK1A (uroplakin 1A)
- VNN2 (vanin 2)
- YIPF3 (Yip1 domain family member 3)
